Organism: Homo sapiens
Source: Enrichr library BioPlex 2017
Set type: proteins that physically interact with the named protein or belong to its complex
Resource: http://bioplex.hms.harvard.edu/

Genes (26):
CD36, B3GNT3, IPPK, TM4SF20, GPR21, CD44, SLC35A5, GPR37, GPR52, HTR2C, SLC7A1, SYP, TMEM184A, TM2D2, UPK1A, NRG1, SLC39A12, LMBRD1, TPRA1, SLC5A8, SLC18A1, PTGFR, KDELR3, SLC22A9, PTH1R,
STS

Gene set: MBOAT7
